Intestine
Mus musculus, miEAA, Published expressed tissue precursor

microRNAs (165):
mmu-mir-1983, mmu-mir-16-2, mmu-mir-501, mmu-mir-143, mmu-mir-3105, mmu-mir-107, mmu-mir-193b, mmu-mir-187, mmu-mir-194-2, mmu-mir-328, mmu-mir-144, mmu-mir-376b, mmu-mir-101b, mmu-mir-23a, mmu-mir-345, mmu-mir-340, mmu-mir-511, mmu-mir-151, mmu-mir-18b, mmu-let-7f-2, mmu-mir-490, mmu-mir-6969, mmu-mir-6236, mmu-mir-195a, mmu-mir-92b,
mmu-mir-411, mmu-mir-381, mmu-mir-128-1, mmu-mir-674, mmu-mir-421, mmu-mir-27a, mmu-mir-7b, mmu-mir-676, mmu-mir-30a, mmu-mir-5099, mmu-mir-3473d, mmu-mir-335, mmu-mir-26a-2, mmu-mir-99b, mmu-mir-23b, mmu-mir-1947, mmu-mir-673, mmu-mir-92a-2, mmu-mir-582, mmu-mir-203, mmu-mir-700, mmu-mir-300, mmu-mir-8109, mmu-mir-1981, mmu-mir-103-2,
mmu-mir-382, mmu-mir-503, mmu-mir-15a, mmu-mir-224, mmu-mir-34b, mmu-let-7a-2, mmu-mir-181c, mmu-mir-301a, mmu-mir-31, mmu-mir-708, mmu-mir-210, mmu-mir-33, mmu-mir-185, mmu-mir-351, mmu-mir-141, mmu-mir-30b, mmu-mir-363, mmu-mir-598, mmu-mir-190a, mmu-mir-29a, mmu-mir-10a, mmu-mir-204, mmu-mir-15b, mmu-mir-96, mmu-mir-216a,
mmu-mir-130a, mmu-mir-148a, mmu-mir-153, mmu-mir-30c-1, mmu-mir-145a, mmu-mir-872, mmu-mir-652, mmu-mir-200b, mmu-mir-1224, mmu-mir-500, mmu-mir-181d, mmu-mir-199b, mmu-mir-450b, mmu-mir-7a-1, mmu-mir-339, mmu-mir-181a-1, mmu-mir-146a, mmu-mir-341, mmu-mir-149, mmu-mir-186, mmu-mir-200a, mmu-mir-329, mmu-mir-132, mmu-mir-362, mmu-mir-194-1,
mmu-mir-184, mmu-mir-375, mmu-mir-542, mmu-mir-150, mmu-mir-34c, mmu-mir-193a, mmu-mir-484, mmu-mir-532, mmu-mir-130b, mmu-let-7c-1, mmu-mir-32, mmu-mir-103-1, mmu-mir-423, mmu-mir-99a, mmu-let-7g, mmu-mir-106b, mmu-mir-879, mmu-mir-125b-2, mmu-mir-19b-2, mmu-mir-384, mmu-mir-379, mmu-mir-350, mmu-mir-574, mmu-mir-877, mmu-mir-488,
mmu-mir-802, mmu-mir-16-1, mmu-mir-541, mmu-mir-192, mmu-mir-188, mmu-mir-1198, mmu-mir-148b, mmu-mir-200c, mmu-mir-221, mmu-mir-1968, mmu-mir-615, mmu-mir-182, mmu-mir-874, mmu-mir-183, mmu-mir-28a, mmu-mir-1943, mmu-mir-217, mmu-mir-154, mmu-mir-744, mmu-mir-98, mmu-let-7a-1, mmu-mir-361, mmu-mir-449c, mmu-mir-6539, mmu-mir-26b,
mmu-mir-342, mmu-mir-34a, mmu-mir-455, mmu-mir-326, mmu-mir-222, mmu-mir-139, mmu-mir-212, mmu-mir-320, mmu-mir-10b, mmu-mir-495, mmu-mir-20b, mmu-mir-152, mmu-mir-322, mmu-mir-301b, mmu-mir-181a-2
